spondylometaphyseal dysplasia Megarbane-Dagher-Melike type
Saccharomyces cerevisiae S288C, Alliance of Genome Resources disease annotations

A spondylometaphyseal dysplasia that has material basis in homozygous or compound heterozygous mutation in the PAM16 gene on chromosome 16p13.3.

Identifier: DOID:0112304
Synonyms: Chondrodysplasia, Megarbane-Dagher-Melki Type; Megarbane-Dagher-Melike type chondrodysplasia; Megarbane-Dagher-Melki type of spondylometaphyseal dysplasia; PAM16-RELATED CONDITION; SMDMDM; spondylometaphyseal dysplasia, Megarbane-Dagher-Melki type
Parent terms: is a autosomal recessive disease; is a spondylometaphyseal dysplasia; is a Facies; is a Multiple Abnormalities; is a Dwarfism; is a Developmental Disabilities
Evidence codes: IEA electronic annotation

Associated genes (1):
- PAM16 (import motor complex subunit PAM16): implicated via orthology, IEA based on PAM16 (Hsa)
